GO term: copper ion import
Species: Mus musculus
Database: Gene Ontology annotations
Description: The directed movement of copper ions into a cell or organelle.
Identifier: GO:0015677
Synonyms: copper ion uptake
Parent terms: is a copper ion transport
Aspect: biological process
Evidence codes: IBA biological aspect of ancestor; IDA direct assay; IEA electronic annotation; IMP mutant phenotype; ISO sequence orthology; ISS sequence or structural similarity

Genes annotated directly (7):
- Steap2 (six transmembrane epithelial antigen of prostate 2): acts upstream of or within, IDA PMID:16609065 | involved in, IBA; IEA
- Steap4 (STEAP family member 4): acts upstream of or within, IDA PMID:16609065 | involved in, IBA; IEA
- Steap3 (STEAP family member 3): acts upstream of or within, IDA PMID:16609065; IMP PMID:18955558 | involved in, IBA; IEA
- Atp7b (ATPase, copper transporting, beta polypeptide): involved in, IBA; ISO
- Slc31a1 (solute carrier family 31, member 1): acts upstream of or within, IMP (occurs in embryonic cell (metazoa)) PMID:12177073 | involved in, IMP PMID:16847145; IDA PMID:16950140; IBA; ISO; 1 more
- Slc31a2 (solute carrier family 31, member 2): involved in, ISS; ISO
- Atp7a (ATPase, copper transporting, alpha polypeptide): acts upstream of or within, IMP (occurs in intestine) PMID:573617; IMP (occurs in duodenum) PMID:573619; IMP (occurs in ileum) PMID:573619; IMP (occurs in gut) PMID:7197928 | involved in, IBA

Shown not to apply (1):
- Steap1 (six transmembrane epithelial antigen of the prostate 1): acts upstream of or within, IDA PMID:16609065
